GATA4 (GATA binding protein 4)
Homo sapiens, ChEA3, GTEx co-expression library

Content: the 300 genes whose expression follows the factor's most closely across GTEx samples

Co-expressed genes (300):
SLC4A3, SLC41A1, TNNT2, MYBPC3, PLA2G5, NKX2-5, GATA6, PXDNL, TECRL, SCN5A, VLDLR, TNNI3, RYR2, NAV2-AS2, CSDC2, RBM20, NPY6RP, RD3L, FABP3, PKP2, POPDC2, MYOZ2, LINC02517, FHL2, IGSF5,
ACTC1, PLCXD3, LINC00881, ITGB1BP2, NEBL, DAND5, FITM2, TNNI3K, GJA3, CASQ2, LAPTM4B, LINC02502, NMRK2, TBX20, CDH2, NRTN, HSPB3, CCDC141, NTMT2, LRRC10, NALF2, MYLK3, VLDLR-AS1, HRC, SLC25A4,
NDUFAB1, HCN4, CORIN, LINC01954, UQCRB, ATP5PO, LINC01460, ANKRD1, CPT1B, PDHA1, CSRP3, EIF1B, TBX5, CHPF, LINC01545, HSPB7, MLYCD, ADPRHL1, CISTR, DANCR, MYH7B, CCDC8, ATP5F1C, SLC12A7, MPC1,
RNF207, SDHA, ECSIT, ATP5PF, FHOD3, GLP1R, NDUFA1, CKMT2, KLHL7, ASIP, MYOM2, NDUFV1, ATP5MC3, MTUS2, MYL7, MYH6, ACSM3, DECR1, AIFM1, MTIF3, ATP5F1A, COX5A, UQCRQ, GOT1, COX7C,
UQCC2, PAM, UQCRC1, MYL4, PGAM1P5, FUNDC2, NDUFA8, NDUFS6, LDB3, HHATL, TMEM182, ATP5MC1, SLC8A1, COX7B, LINC01880, OBSL1, PLN, BCO2, OXCT2P1, PPM1K, TENM2, MCRS1, MDH1, PPP1R1C, C14orf180,
ATP5MG, CLGN, CACNA1C-IT2, NDUFA13, SLC25A3, MT1HL1, ADCY6, PTDSS1, TCF24, LINC01186, DOK7, CYP2J2, ALPK2, CHCHD10, COX6B1, KCNJ8, NDUFC1, C1orf105, SBK2, ATP5PB, TCAP, KLHL31, RBPMS2, SMPX, FGF12,
ECI2, CYCS, ICA1, EXOG, UQCRH, BAMBI, ATP5F1B, CRIP2, LPAR3, EPN1, ADAMTS7, ATP5PD, PWWP3B, NDUFB1, RABGAP1L, MYL3, HAX1, LIN9, MTCP1, MRPS23, SLC16A12-AS1, PDE1C, SMYD2, DMAC2, CYC1,
COX7A1, SNRPC, TMEM116, NDUFA11, MAPKAPK3, WDR31, PPIL1, RBP1, NDUFA6, COX5B, NOAZFP, NDUFB6, NECAB3, IMMT, TMEM67, PRADC1, BSG, NDUFA10, MRPL16, MTFR1L, SGCG, GATA6-AS1, ACSS1, PRKAG2, WNK2,
TRIM55, FSHR, MTHFR, HACL2, ERVMER34-1, SYNPO2L, ATP2A2, FH, ARMH3, SRL, ETFDH, LSMEM2, KRABD3, ASPG, MYBPHL, COX6C, FBXO40, NDUFV3, ATP5ME, MFN2, HADHB, MIR4432HG, ADRB1, IDI2-AS1, USP28,
CIB2, NDUFB3, NUDT4, UQCRC2, PHPT1, NNT, PPP2R3B, TIMM21, MAPKAPK2, GCAT, TMEM126A, COX4I1, NHLRC2, SERPINB6, HSF1, NPPA, SDHB, ATF7IP2, SPSB4, ZNF208, LINC01844, LINC01128, S100A1, DCUN1D2, COXFA4,
DGLUCY, NDUFS8, TUFM, DIRAS1, NDUFB5, KGD4, ATP5MK, NDUFB4, DSCAS, COQ10A, GXYLT2, NDUFS2, BZW2, RTRAF, LDHB, BMP10, MYOM1, SSTR5, CDIN1, ATP5MF, PPFIBP1, NDUFB10, PRKACA, MGAT5, LHX9,
MPP3, CEP83, GOT2, TNNC1, SUCLG1, ZNF764, NDUFB7, QSOX1, LDHD, PTCD3, PCARE, ANAPC16, MYZAP, XPR1, ECH1, SLC25A30, IDH3B, COX6A2, UNC5B-AS1, ZFPM1, PLIN5, LRRC49, NDUFA12, NDUFA9, MRPL12
